# reproductive behavior (GO:0019098)

Organism: Mus musculus
Source: miEAA, GO Annotations indirect mature

microRNAs (4):
mmu-miR-541-5p, mmu-miR-136-5p, mmu-miR-17-5p, mmu-miR-503-5p
